Pathway: BIOCARTA_EGFR_SMRTE_PATHWAY
Species: Rattus norvegicus
Database: MSigDB C2, Enrichment Map gene sets
Note: members projected from human orthologs

Genes (11):
- Egf (epidermal growth factor)
- Egfr (epidermal growth factor receptor)
- Map2k1 (mitogen activated protein kinase kinase 1)
- Map3k1 (mitogen-activated protein kinase kinase kinase 1)
- Mapk14 (mitogen activated protein kinase 14)
- Ncor2 (nuclear receptor co-repressor 2)
- Rara (retinoic acid receptor, alpha)
- Rxra (retinoid X receptor alpha)
- Thra (thyroid hormone receptor alpha)
- Thrb (thyroid hormone receptor beta)
- Zbtb16 (zinc finger and BTB domain containing 16)
